Gene list: SETDB1
Species: Homo sapiens
Database: Harmonizome dataset Pathway Commons Protein-Protein Interactions
Description: SET domain, bifurcated 1. This gene encodes a histone methyltransferase which regulates histone methylation, gene silencing, and transcriptional repression. This gene has been identified as a target for treatment in Huntington Disease, given that gene silencing and transcription dysfunction likely play a role in the disease pathogenesis. Alternatively spliced transcript variants of this gene have been described.[provided by RefSeq, Jun 2011] (NCBI Entrez Gene Database, 9869)
Link: http://www.ncbi.nlm.nih.gov/gene/9869
Set type: interacting protein
Association: protein-protein associations from low-throughput or high-throughput protein-protein interaction data
Measurement: association by data aggregation

Genes (141):
- AARSD1 (alanyl-tRNA synthetase domain containing 1)
- AIFM1 (apoptosis inducing factor mitochondria associated 1)
- AKT1 (AKT serine/threonine kinase 1)
- AKT2 (AKT serine/threonine kinase 2)
- ANXA7 (annexin A7)
- APC (APC regulator of Wnt signaling pathway)
- APLP1 (amyloid beta precursor like protein 1)
- ASAH1 (N-acylsphingosine amidohydrolase 1)
- ASF1A (anti-silencing function 1A histone chaperone)
- ASF1B (anti-silencing function 1B histone chaperone)
- ATF7IP (activating transcription factor 7 interacting protein)
- ATF7IP2 (activating transcription factor 7 interacting protein 2)
- BAG6 (BAG cochaperone 6)
- BARD1 (BRCA1 associated RING domain 1)
- BHLHE40 (basic helix-loop-helix family member e40)
- BID (BH3 interacting domain death agonist)
- BRIX1 (biogenesis of ribosomes BRX1)
- BTBD2 (BTB domain containing 2)
- CBX5 (chromobox 5)
- CBX8 (chromobox 8)
- CCDC106 (coiled-coil domain containing 106)
- CDK2 (cyclin dependent kinase 2)
- CDK4 (cyclin dependent kinase 4)
- CDKN1A (cyclin dependent kinase inhibitor 1A)
- CDYL (chromodomain Y like)
- CFAP68 (cilia and flagella associated protein 68)
- CHAF1A (chromatin assembly factor 1 subunit A)
- CHAF1B (chromatin assembly factor 1 subunit B)
- CLSTN1 (calsyntenin 1)
- CRELD1 (CRELD disulfide isomerase 1)
- DAP (death associated protein)
- DLEU1 (deleted in lymphocytic leukemia 1)
- DNMT3A (DNA methyltransferase 3 alpha)
- DNMT3B (DNA methyltransferase 3 beta)
- ECSIT (ECSIT signaling integrator)
- EHMT1 (euchromatic histone lysine methyltransferase 1)
- EHMT2 (euchromatic histone lysine methyltransferase 2)
- ERG (ETS transcription factor ERG)
- ERH (ERH mRNA splicing and mitosis factor)
- ESCO1 (establishment of sister chromatid cohesion N-acetyltransferase 1)
- ESCO2 (establishment of sister chromatid cohesion N-acetyltransferase 2)
- FKBPL (FKBP prolyl isomerase like)
- FLYWCH1 (FLYWCH-type zinc finger 1)
- GIPC2 (GIPC PDZ domain containing family member 2)
- GPS2 (G protein pathway suppressor 2)
- GRB7 (growth factor receptor bound protein 7)
- GSTO1 (glutathione S-transferase omega 1)
- GUSBP1 (GUSB pseudogene 1)
- H3-4 (H3.4 histone, cluster member)
- H3C15 (H3 clustered histone 15)
- H3C2 (H3 clustered histone 2)
- H4C6 (H4 clustered histone 6)
- HDAC1 (histone deacetylase 1)
- HDAC2 (histone deacetylase 2)
- HMOX2 (heme oxygenase 2)
- HNF4A (hepatocyte nuclear factor 4 alpha)
- HSP90AA1 (heat shock protein 90 alpha family class A member 1)
- HSP90AB1 (heat shock protein 90 alpha family class B member 1)
- HSPB3 (heat shock protein family B (small) member 3)
- JARID2 (jumonji and AT-rich interaction domain containing 2)
- KDM1A (lysine demethylase 1A)
- LRIF1 (ligand dependent nuclear receptor interacting factor 1)
- LUC7L2 (LUC7 like 2, pre-mRNA splicing factor)
- MAD2L1BP (MAD2L1 binding protein)
- MAP4K5 (mitogen-activated protein kinase kinase kinase kinase 5)
- MBD1 (methyl-CpG binding domain protein 1)
- MDM2 (MDM2 proto-oncogene)
- MLF1 (myeloid leukemia factor 1)
- MLF2 (myeloid leukemia factor 2)
- MOB4 (MOB family member 4, phocein)
- MPHOSPH8 (M-phase phosphoprotein 8)
- MRPL44 (mitochondrial ribosomal protein L44)
- MZT2B (mitotic spindle organizing protein 2B)
- NIPSNAP3A (nipsnap homolog 3A)
- NLK (nemo like kinase)
- NUDCD3 (NudC domain containing 3)
- OLFML3 (olfactomedin like 3)
- ORAI2 (ORAI calcium release-activated calcium modulator 2)
- PABPC4 (poly(A) binding protein cytoplasmic 4)
- PAFAH1B3 (platelet activating factor acetylhydrolase 1b catalytic subunit 3)
- PCDHA4 (protocadherin alpha 4)
- PCNA (proliferating cell nuclear antigen)
- PCYT2 (phosphate cytidylyltransferase 2, ethanolamine)
- PGAM5 (PGAM family member 5, mitochondrial serine/threonine protein phosphatase)
- PHF10 (PHD finger protein 10)
- PIAS4 (protein inhibitor of activated STAT 4)
- PLEKHA4 (pleckstrin homology domain containing A4)
- PML (PML nuclear body scaffold)
- POLA2 (DNA polymerase alpha 2, accessory subunit)
- POU5F1 (POU class 5 homeobox 1)
- PPA1 (inorganic pyrophosphatase 1)
- PPARG (peroxisome proliferator activated receptor gamma)
- PPP1R8 (protein phosphatase 1 regulatory subunit 8)
- PRKRA (protein activator of interferon induced protein kinase EIF2AK2)
- PSMD11 (proteasome 26S subunit, non-ATPase 11)
- PSME1 (proteasome activator subunit 1)
- PTPRS (protein tyrosine phosphatase receptor type S)
- QTRT1 (queuine tRNA-ribosyltransferase catalytic subunit 1)
- RBBP4 (RB binding protein 4, chromatin remodeling factor)
- RIF1 (replication timing regulatory factor 1)
- RNF10 (ring finger protein 10)
- S100A10 (S100 calcium binding protein A10)
- SAT1 (spermidine/spermine N1-acetyltransferase 1)
- SERPINB9 (serpin family B member 9)
- SGTA (small glutamine rich tetratricopeptide repeat co-chaperone alpha)
- SIN3A (SIN3 transcription regulator family member A)
- SIN3B (SIN3 transcription regulator family member B)
- SIRAL1 (SIR2 antiphage like 1)
- SKIL (SKI like proto-oncogene)
- SLC38A3 (solute carrier family 38 member 3)
- SMN2 (survival of motor neuron 2, centromeric)
- SMPD3 (sphingomyelin phosphodiesterase 3)
- SNIP1 (Smad nuclear interacting protein 1)
- SUFU (SUFU negative regulator of hedgehog signaling)
- SULT1E1 (sulfotransferase family 1E member 1)
- SUMO2 (small ubiquitin like modifier 2)
- SUV39H1 (SUV39H1 histone lysine methyltransferase)
- SUZ12 (SUZ12 polycomb repressive complex 2 subunit)
- TARDBP (TAR DNA binding protein)
- TCERG1 (transcription elongation regulator 1)
- THAP8 (THAP domain containing 8)
- TK1 (thymidine kinase 1)
- TOB1 (transducer of ERBB2, 1)
- TOLLIP (toll interacting protein)
- TPI1 (triosephosphate isomerase 1)
- TRDMT1 (tRNA aspartic acid methyltransferase 1)
- TRIB3 (tribbles pseudokinase 3)
- TRIM16 (tripartite motif containing 16)
- TRIM28 (tripartite motif containing 28)
- TSC22D1 (TSC22 domain family member 1)
- TTR (transthyretin)
- TXNDC9 (thioredoxin domain containing 9)
- UBC (ubiquitin C)
- UBE2I (ubiquitin conjugating enzyme E2 I)
- ULK2 (unc-51 like autophagy activating kinase 2)
- USP11 (ubiquitin specific peptidase 11)
- VIM (vimentin)
- ZDHHC17 (zDHHC palmitoyltransferase 17)
- ZFP64 (ZFP64 zinc finger protein)
- ZNF24 (zinc finger protein 24)
- ZNF274 (zinc finger protein 274)
